Cell type: Plasmacytoid dendritic cell(pDC), Cerebrospinal fluid
Species: Homo sapiens
Database: CellMarker 2.0
Cell Ontology: CL:0000784
Papers: The Role of Hemoglobin Subunit Delta in the Immunopathy of Multiple Sclerosis: Mitochondria Matters. Frontiers in immunology 2021 (PMID 34504491)
Tissue: Cerebrospinal fluid
Condition: normal

Marker genes (2):
- TCF4 (transcription factor 4): experiment (PMID 34504491)
- TNFRSF21 (TNF receptor superfamily member 21): experiment (PMID 34504491)
